tiapride
Homo sapiens, DrugCentral

Targets (4):
- ADRA2A (adrenoceptor alpha 2A): pKi 6.108; gpcr
- DRD2 (dopamine receptor D2): pKi 7.077; gpcr
- DRD3 (dopamine receptor D3): pKi 6.756; gpcr
- DRD4 (dopamine receptor D4): pKi 7.854; gpcr
